Oxidative demethylation of DNA
Rattus norvegicus, Reactome, Enrichment Map gene sets

Identifier: R-RNO-5221030.1
Note: members projected from human orthologs

Genes (1):
Tdg
